KEGG_MTOR_SIGNALING_PATHWAY
Homo sapiens, MSigDB 2026.2.Hs, KEGG legacy pathways

mTOR signaling pathway

Exact source: hsa04150

Members (52):
- AKT1 (AKT serine/threonine kinase 1)
- AKT2 (AKT serine/threonine kinase 2)
- AKT3 (AKT serine/threonine kinase 3)
- BRAF (B-Raf proto-oncogene, serine/threonine kinase)
- CAB39 (calcium binding protein 39)
- CAB39L (calcium binding protein 39 like)
- DDIT4 (DNA damage inducible transcript 4)
- EIF4B (eukaryotic translation initiation factor 4B)
- EIF4E (eukaryotic translation initiation factor 4E)
- EIF4E1B (eukaryotic translation initiation factor 4E family member 1B)
- EIF4E2 (eukaryotic translation initiation factor 4E family member 2)
- EIF4EBP1 (eukaryotic translation initiation factor 4E binding protein 1)
- HIF1A (hypoxia inducible factor 1 subunit alpha)
- IGF1 (insulin like growth factor 1)
- INS (insulin)
- MAPK1 (mitogen-activated protein kinase 1)
- MAPK3 (mitogen-activated protein kinase 3)
- MLST8 (MTOR associated protein MLST8)
- MTOR (mechanistic target of rapamycin kinase)
- PDPK1 (3-phosphoinositide dependent protein kinase 1)
- PGF (placental growth factor)
- PIK3CA (phosphatidylinositol-4,5-bisphosphate 3-kinase catalytic subunit alpha)
- PIK3CB (phosphatidylinositol-4,5-bisphosphate 3-kinase catalytic subunit beta)
- PIK3CD (phosphatidylinositol-4,5-bisphosphate 3-kinase catalytic subunit delta)
- PIK3CG (phosphatidylinositol-4,5-bisphosphate 3-kinase catalytic subunit gamma)
- PIK3R1 (phosphoinositide-3-kinase regulatory subunit 1)
- PIK3R2 (phosphoinositide-3-kinase regulatory subunit 2)
- PIK3R3 (phosphoinositide-3-kinase regulatory subunit 3)
- PIK3R5 (phosphoinositide-3-kinase regulatory subunit 5)
- PRKAA1 (protein kinase AMP-activated catalytic subunit alpha 1)
- PRKAA2 (protein kinase AMP-activated catalytic subunit alpha 2)
- RHEB (Ras homolog, mTORC1 binding)
- RICTOR (RPTOR independent companion of MTOR complex 2)
- RPS6 (ribosomal protein S6)
- RPS6KA1 (ribosomal protein S6 kinase A1)
- RPS6KA2 (ribosomal protein S6 kinase A2)
- RPS6KA3 (ribosomal protein S6 kinase A3)
- RPS6KA6 (ribosomal protein S6 kinase A6)
- RPS6KB1 (ribosomal protein S6 kinase B1)
- RPS6KB2 (ribosomal protein S6 kinase B2)
- RPTOR (regulatory associated protein of MTOR complex 1)
- STK11 (serine/threonine kinase 11)
- STRADA (STE20 related adaptor alpha)
- TSC1 (TSC complex subunit 1)
- TSC2 (TSC complex subunit 2)
- ULK1 (unc-51 like autophagy activating kinase 1)
- ULK2 (unc-51 like autophagy activating kinase 2)
- ULK3 (unc-51 like kinase 3)
- VEGFA (vascular endothelial growth factor A)
- VEGFB (vascular endothelial growth factor B)
- VEGFC (vascular endothelial growth factor C)
- VEGFD (vascular endothelial growth factor D)
